Signaling by Erythropoietin
Homo sapiens, miEAA, miRPathDB Reactome mature

microRNAs (31):
- hsa-miR-663a
- hsa-miR-4763-5p
- hsa-miR-126-3p
- hsa-miR-200c-3p
- hsa-miR-200b-3p
- hsa-miR-23b-3p
- hsa-miR-6744-5p
- hsa-miR-4789-3p
- hsa-miR-6894-3p
- hsa-miR-4643
- hsa-miR-4801
- hsa-miR-3143
- hsa-miR-143-3p
- hsa-miR-7-5p
- hsa-miR-1255b-5p
- hsa-miR-27a-3p
- hsa-miR-218-1-3p
- hsa-miR-466
- hsa-miR-433-3p
- hsa-miR-135a-5p
- hsa-miR-365a-3p
- hsa-miR-429
- hsa-miR-4731-3p
- hsa-miR-541-5p
- hsa-miR-1255a
- hsa-let-7a-5p
- hsa-miR-4632-3p
- hsa-miR-139-5p
- hsa-miR-125b-5p
- hsa-miR-543
- hsa-miR-622
